Organism: Mus musculus
Source: miEAA, GO Annotations indirect mature

microRNAs (11):
- mmu-miR-26a-5p
- mmu-miR-3073a-3p
- mmu-miR-30a-5p
- mmu-miR-30b-5p
- mmu-miR-30c-5p
- mmu-miR-30d-5p
- mmu-miR-30e-5p
- mmu-miR-384-5p
- mmu-miR-433-3p
- mmu-miR-654-3p
- mmu-miR-9-5p

microRNA set: pyruvate transmembrane transport (GO:1901475)
